Transcription factor: ETS1 (ETS proto-oncogene 1, transcription factor)
Species: Homo sapiens
Database: ChEA3 tissue library, hematopoietic
Content: genes co-expressed with the factor in samples of this tissue

Co-expressed genes (300):
TRAJ12 ZNF831 SPOCK2 FCMR E2F3P1 CD8A TRAJ10 TRAJ30 CARD11 TRAJ16 LTB TRAJ4 SYNE2 DTHD1 IKZF3 SIT1 PLCH2 EEIG1 TRAJ1 TRAV13-2 BLK TRAJ22 TRAJ20 CYTH1 TRAJ5
SH3BP5 CD3E CD79A TRAV26-1 RALGPS2 CCR5 TRAJ58 TRAV19 TRAJ57 KYNUP3 TRDV3 GZMA TRBV29-1 MTND4LP18 ZFP36L1 TRAJ21 TRAV4 TRAJ59 RP1-172N19.1 SP140 LOC100421166 RAPGEF1 RP11-686D22.10 ATM FBXO2
TRAJ3 CD8B TRAV13-1 TRGV7 KLRK1 FCRLA BCL9L MUC6 TRAV6 TRAJ56 RP13-93L13.1 MYBL1 TRAJ17 TBX21 BCL11B TRAJ2 TRAJ19 SPTBN5 TRAJ38 TRAJ39 LRRK1 VOPP1 THEMIS RORA ICOS
SRMS NCOA3 MS4A1 KLHL14 TBC1D10C PLCG1 IGHM SEPTIN9 ADD3 TP53I11 TRAJ61 TRAJ50 TRAJ25 TRAJ36 MRGPRX4 TIGIT PLEKHA2 SRSF5 SLAMF6 NELL2 RP11-746M1.2 MUC3A GABRB2 ZAP70 TRAJ18
TLR9 ITPR3 GVINP1 FAM53B ARHGAP24 BMF IL24 BTN1A1 ATXN3 MT-ND6 IL4R TCF7 PRPF38B AC009299.4 GGA2 CCM2L CELSR1 ITPKB ZFYVE9P2 PPP1R16B HIVEP2 AC026150.6 OR2AD1P TBC1D9 BCL2
LBH TNP2 MTCYBP24 PTPRJ MTCYBP5 TRAV25 MAPK8IP3 IL10RA FSCN2 RP11-1094M14.8 MTCO2P1 AKAP13 CXCR4 MTND2P33 TRAJ14 BTLA S1PR1 POM121L2 SIPA1L3 CBX7 LNPEP RP11-395A23.1 ABCD2 DDX17 B3GNT3
MTND4P23 TRAJ55 TRBV7-7 BTG2 MTND6P24 CALM1 OAS3 RCSD1 TGFBR2 CXCR5 WIPF1 VAV2 PTPRC SCGB3A2 PACS1 RP11-143E21.1 TRAJ60 AKNA CD247 RPL34P17 RP11-564A8.8 SEPTIN1 PLEKHG1 RP11-392O18.2 FMNL3
TRAJ33 MTCO3P35 PLEC DOCK10 ARHGEF1 PALM2AKAP2 PRRC2C RP11-443B9.1 IL7R MTCO1P9 LIMD2 DOCK9 MTATP6P4 ZCCHC18 TRAV20 ZMIZ2 MTND6P2 SMR3A MTND6P25 CFLAR MT-ATP8 MLLT6 RUBCNL CTLA4 TRDV2
LRRC38 BTG1 PPP1R9B KCNA3 TRBC2 APOBEC3AP1 BLOC1S6 LAMA5 CD19 PRAG1 MKRN5P IZUMO4 MID2 TRAJ48 MTND5P3 TRAJ37 GZMM AC013264.1 SRRM2 SLC44A2 TLE5 PGGHG RP11-12D5.3 EXOC3L1 SYVN1
CYP26A1 DNAJB2 TRAJ7 CTD-2575K13.6 MTCO3P7 SLFN5 FCRL1 RP11-572H4.1 GSK3B FCER2 IQGAP1 KLRC4-KLRK1 TEAD2 AC092580.2 HIP1R FAM241A HFM1 TRAV12-2 TRAF4 KLF3P2 SNRNP70 SAMD3 FCRL3 MTCYBP11 RP11-677M14.5
CD7 ITGA6 MTND6P10 HLA-B JADE2 HHLA1 ZNF616 PAX5 TRAC CD22 ISY1-RAB43 TLR10 SMG1 MTCYBP15 ST6GAL1 LA16C-306E5.2 HSFX1 NLRP3P1 CDC25B RP11-328P23.3 GIMAP4 TNFRSF13B RP13-346H10.2 SMCHD1 HMGB3P32
CLEC17A MTATP6P24 GNG2 ZNF217 SBF1 GABRP PRKCH AMIGO2 CDH5 RP11-815I9.3 CNR1 MTND3P8 CDK14 DGKK TRBC1 RASIP1 HVCN1 CALML6 OR52E5 AC062016.2 TC2N HEATR9 H3-3A RASA3 RP11-876N24.1
